microRNA set: GO0018022 peptidyl lysine methylation
Species: Mus musculus
Database: miEAA, miRWalk GO mature

microRNAs (10):
mmu-miR-124-3p, mmu-miR-125b-5p, mmu-miR-136-5p, mmu-miR-15a-5p, mmu-miR-17-5p, mmu-miR-181a-5p, mmu-miR-19b-3p, mmu-miR-26a-5p, mmu-miR-301b-3p, mmu-miR-541-5p
